Organism: Homo sapiens
Source: Harmonizome dataset Pathway Commons Protein-Protein Interactions
Set type: interacting protein
Association: protein-protein associations from low-throughput or high-throughput protein-protein interaction data
Measurement: association by data aggregation

Genes (184):
SLC25A6 IRS2 IGF2BP1 CSK PIK3C2B DOCK5 ERRFI1 LAT SHC1 FRS2 GHR PTPN11 IRS4 SLC25A13 HGF DNM3 MYCBP NCKAP1 BCR ELMO2 PIK3R1 EPS15L1 GRIN2B WDR77 ODR4
PTPN18 AGER ICAM2 PPP1CC YWHAB ARHGAP12 PIK3CB CLDND1 UBC SOS2 SH3PXD2B SLC15A4 KHDRBS1 CTNND1 MET HUNK BSG FLT1 LCK PIK3CA SIRPA MPZL2 WDR44 KDR WAS
PDGFRB JUP SYNJ1 SOS1 SDCBP SCARB2 HGS YWHAZ PSTPIP2 CD40 GAREM1 ABCC4 SLC29A1 CD63 FAU PPM1B IL2RG TNK2 TTYH2 PPP1CA KIRREL1 GRB2 PDPK1 NTRK1 CTTN
PACC1 SRC YWHAG SLC25A5 PIK3AP1 RBBP6 STAMBP DNM2 SH2D5 SLC46A1 SLCO3A1 ARHGAP20 WIPF1 TIE1 TMEM87A ARAP1 GAB1 ATP6V0A2 NOP2 DNM1 FAP INPPL1 IL13RA2 EMP1 ADGRL4
TSPAN3 MAPK1 ATP1B3 NSF PIK3R2 ASAP2 PPP5C WDR6 VEGFA SLC9A7 WIPF2 TEK KIT TMEM181 PLPP2 YWHAQ TAB1 SLAIN2 DIAPH1 ASAP1 CBLB SLC3A2 EMP3 SLC7A1 EGFR
ERBB2 NISCH TSG101 CD2AP GLMP LAMP1 INSR EPOR RADIL CD59 SNX18 YWHAH MPZL1 SYPL1 MAPK3 NPC1 ALK CDH2 CBL PTPN12 MAP4K3 SPINDOC PLCG1 LAMP2 IRS1
GIT1 PPP1R12A CDH5 FBXO6 SLC43A3 CSRP1 GAREM2 FGD6 CTNNA1 HGSNAT SLC12A2 PRNP HACD3 GAB2 LEPR CD47 WASL PKP4 CTNNB1 YWHAE SPPL2A PIK3R3 SH3PXD2A MAP4K5 TEC
VAV3 WIPF3 LNPEP PXN DOCK4 SLC36A4 NPTN SLC11A2 JAK2

Gene set: PTPRJ
protein tyrosine phosphatase, receptor type, J. The protein encoded by this gene is a member of the protein tyrosine phosphatase (PTP) family. PTPs are known to be signaling molecules that regulate a variety of cellular processes, including cell growth, differentiation, mitotic cycle, and oncogenic transformation. This PTP possesses an extracellular region containing five fibronectin type III repeats, a single transmembrane region, and a single intracytoplasmic catalytic domain, and thus represents a receptor-type PTP. This protein is present in all hematopoietic lineages, and was shown to negatively regulate T cell receptor signaling possibly through interfering with the phosphorylation of Phospholipase C Gamma 1 and Linker for Activation of T Cells. This protein can also dephosphorylate the PDGF beta receptor, and may be involved in UV-induced signal transduction. Multiple transcript variants encoding different isoforms have been found for this gene. [provided by RefSeq, Jul 2008] (NCBI Entrez Gene Database, 5795)
Link: http://www.ncbi.nlm.nih.gov/gene/5795
